# ME1 (malic enzyme 1) (part 1 of 5)

Organism: Homo sapiens
Source: GTRD 20.06
Method: at least one ChIP-seq meta-cluster of the factor in the promoter, -1000 to +100 bp from the transcription start site

Bound genes (13634):
TJP1, AC026471.3, SNHG31, MT-TF, RPS15A, COX18, PRKN, ARK2N, C12orf57, RPL29, COL4A3, KIFBP, LIG4, TMEM114, LOC730098, SULT1C5P, LOC107986768, ENSG00000272346, GPAA1, AC125494.3, LONRF3, PTPRA, ABHD3, QARS1, COX7A2L,
TBPL1, MEX3D, ENSG00000224032, PPM1F, UBR7, AP005136.3, FO393415.3, MIR133A1HG, PANK2, FLOT2, ENSG00000228293, RNF157-AS1, AMPD3, CAPRIN1, LRFN4, DNMBP-AS1, CASP2, ENSG00000249860, RIDAP1, ENSG00000278382, APMAP, UBALD1, PNLIPRP1, TRPC7, RIPOR2,
DNAJC27-AS1, ABALON, BSX, GRAP2, BNC2-AS1, LINC02289, COMMD7, CC2D2A, ENSG00000224579, YIPF3, ZNF460, EMP3, KLHL5, ENSG00000260341, ZNF37A, PRMT6, FUS, TRNP1, ITPR2, LINC02548, ENSG00000257355, ENSG00000199815, PSMA4, FECH, MCPH1,
FBLN7, RNA5SP138, SPEF2, SMAD1, IDH2, ENSG00000261575, RHOD, H1-9P, HNMT, ARL15, KCNN4, RNU6-680P, ENSG00000225446, MIR4790, YWHAH-AS1, HNRNPH1, DNAJC7, CHCHD3, SRXN1, EPHB3, HDAC7, PCDH1, OPA1, MARCHF10, NAA30,
UFC1, RPS6P17, WDR45B, CCNB1IP1, ENSG00000267658, ZNF391, ENSG00000158169, LIG3, NLGN3, RANBP6, CBLN3, CFAP97D1, TCL1A, ZNF740, PLCD4, MIER2, BRINP3, RPL32P30, CHRM3, AL031123.2, CCT3, PPIEL, STK4, MIR548AW, KIR3DX1,
AC011287.1, PTPRJ, SMAD5, PREPL, MAFF, USB1, GPR199P, ENSG00000224727, SRSF7, DAB2IP, SERHL2, MSH5-SAPCD1, TFF1, KIF18B, AC010319.5, LZTFL1, KCNJ3, TBC1D14, GLIPR1, LAMTOR2, IDO1, SNAPC1, ENSG00000231547, OVCA2, H3P9,
AGAP1-IT1, S1PR1, IMPG1, RPL17P20, KIAA1671, KATNAL1, CHD4, ZBTB21, CORO7, PLEKHB2, MIR221, TGFBRAP1, AC011933.4, RNY3P1, ENSG00000259242, BIRC2, ENSG00000253181, WASHC2C, FABP5, YME1L1, RNU4-48P, CSNK1G3, RNU6-724P, AC127521.1, ENSG00000235303,
MIR3925, NBPF3, GET1, ZNF775-AS1, TRPM8, LINC02492, FRMD5, AL355472.3, RPL5P7, NEMP2-DT, AL583722.2, LPO, ENSG00000272888, CERT1, CIZ1, HCRT, AC009229.2, RNU6-161P, RBMX2P1, AL034349.1, AC005154.4, AC073218.1, ENSG00000253605, ENSG00000236591, VPS28,
AC009159.2, LINC02741, DYNAPP2, AC090409.2, ENSG00000242154, AC103952.1, FGD6, ABCC10, KHNYN, ZMYND10, ENSG00000280362, ENSG00000225650, PBX1, VWC2L, EXOC1, CCDC87, AC026202.3, BAG3, LOC105369147, ENSG00000225935, AC022706.1, SLC35D2, COLEC10, RNU6-170P, ZNF565,
TEKT3, PPP1R26-AS1, BTG2-DT, NBN, RAI14, BRPF1, CRY1, NDUFB8, TNFAIP2, ENSG00000271064, TDRD7, SLC17A4, NTM-AS3, GRHPR, GATD1, NUP205, LARP1BP2, RN7SL418P, NSMAF, ENSG00000230910, MTMR9, CNOT7, PSMD8, TAFA2, SPP1,
AC092140.1, CD68, LBHD1, DPYSL4, TRMT61B, OPALIN, CIMIP6, RNU6-37P, FLT4, POP7, CSNK1D, CLEC2B, GSDMA, PIGV, ENSG00000004866, TRA2B, ADRA1D, IFIT3, ENSG00000227857, ENSG00000266955, HMGCS2, NFASC, SLIT3, CSNK2A2, ENSG00000280032,
PROX1, LINC02944, SFTPA2, PHF19, ENSG00000262001, SMTN, MSRA, PIMREG, DNAH17, SLC4A1APP2, TRPM3, RPL21P117, CFAP69, LINC02017, CCRL2, SUGP2, OBI1, IGF1R, AL512310.9, CCDC183, ANG, ENSG00000280160, ZNF432, B4GALNT4, VPS26C,
MMP7, RPS2P46, TDRKH, ROR2, ENSG00000229447, NR2F1, ENSG00000105793, TMEM265, RNF14, SELENOM, ARHGAP19-SLIT1, NFKBIA, AL161757.2, ERBB3, ZNF695, MIR7160, CDCA2, ENSG00000279056, SNORD19, ENTPD3, REP15, MALL, SALL4, ENSG00000224086, AC073050.1,
ADCY6, ENSG00000253923, ICE1, TMEM94, TAPBP, HABP2, BTG2, ENSG00000257097, TNFRSF1A, CLEC16A, MYO1F, TBC1D10B, ZNF680, PLOD2, PER2, TINAGL1, MIOX, IGHVII-22-1, ZMAT3, RCN1, LRRC47, DRC8, CDC42EP1, AP001172.2, UCHL1,
IGHVIII-47-1, ARHGAP4, PRKCD, IDNK, AC004832.4, SF3A3, YWHAG, ALKBH4, ENSG00000259354, FBXO42, SRBD1, HTR7, MACIR, ENSG00000246877, TGM7, ENSG00000279852, AC092435.1, BCL2L11, CLDN12, JADE1, SLC50A1, AC068888.2, ENSG00000239280, IKZF2, LINC00862,
GLYATL1-AS1, HAVCR2, ENSG00000233482, GNL3L, ZRANB2-DT, S100A10, MORF4L1, SNORA74D, METTL9, CEACAM1, ENSG00000224339, GEMIN2, PHF10, ENSG00000253563, COL21A1, ENSG00000250771, GLUL, ENSG00000251309, IGSF9, PDCL3, ETV6, AL133499.1, ITGB7, AL133445.2, SUSD4,
LINC00570, ENSG00000279166, C1orf216, MLH1, TAPT1, NOSIP, MIR5681A, TGILR, AC008083.3, IQSEC1, STARD13, RAB2A, LINC01781, MLF2, ARFGAP1, ENSG00000232354, CCNG2, SLCO2B1, AL035658.1, EVI2B, TIMM17A, CMARR, NFIA, GIMAP5, VWA5B2,
ZNF28, LINC02511, PSMG2, PRDX1, DANCR, CHRM3-AS2, EGR3, AADAT, MBP, MLLT3, ENSG00000253102, CYB5A, ENSG00000226025, TMEM59, MIR99B, TMEM201, MIR5087, RBM8A, SLC22A8, AL390254.1, MIR378H, ZNF599, PIGY, PART1, COP1,
ACSS2, ENSG00000253217, PDCD1LG2, ENSG00000269145, LTN1, ENSG00000224988, ZC3H7B, AL121768.1, PODNL1, KLHDC9, AC020558.1, NME7, CTNNAL1, HSP90AA1, COQ10B, APOD, FOXG1, ENSG00000255045, COG1, EXPH5, FUBP1, AL592114.3, SSPN, HESX1, COPB1,
SEPTIN7P2, NARF-AS2, LINC02345, NPC2, CORO1C, ENSG00000260678, MAU2, PSORS1C1, RNF167, RABAC1, AL589990.1, FAM81B, RNU6-1299P, PIGT, TXNRD1, LTBP3, ITGA9, AC022916.1, OR51F2, ENSG00000263312, CHRNB2, LTK, DRG1, MAPK3, ATP1B1,
DNAI1, DOC2A, CDYL2, ENSG00000243027, RAB32, RMDN3, MAP9, AL162231.2, CCDC124, MCL1, ST6GALNAC1, IRAG1, OR51E2, RNU6-84P, AC008543.3, AP003354.2, CUZD1, SCARB2, PPBPP2, BASP1, IDH3A, SNRPA, CDK14, NAA15, AL157937.1,
IL38, ENSG00000237980, ENSG00000283156, BHLHA15, EFCAB13, FSTL3, PROCR, NRTN, SLC25A22, TMEM209, TMEM87A, C6orf118, LHFPL3, ENSG00000253760, ENSG00000253801, ENSG00000242602, AC027335.1, ENSG00000251187, RMDN1, ABHD2, PLD5, STAR, FMNL3, SPR, DDB2,
SNORA74A, TMSB4XP4, JMJD1C, SUCO, CCNG1, ARHGEF40, AC004801.5, LOC101928014, POLA2, ENSG00000253964, ENSG00000225549, MYRIP, AL713965.1, AC113386.1, ENSG00000261635, LOC124900271, ASPSCR1, AL136980.1, MT-TV, EPHB2, LGALS2, CRABP1, STK17B, PDE9A, ENSG00000256221,
AC007601.2, ENSG00000255254, CTSB, ATR, VPS72, CNTN5, LOC101928253, CEP192, ZNF696, ENSG00000233720, ZBED3, NUDT3, NEK2, C10orf90, ZFYVE21, NUP188, CCDC32, USHBP1, CC2D1A, AC015802.3, EIF2S1, F11, NEK2-DT, ENSG00000259869, CLNK,
ENSG00000244086, TSSK3, GLUD1, LINC03095, ENSG00000279221, LINC02297, TRIM27, HGH1, PPFIA2-AS2, ENSG00000264589, AR, BCLAF1, SERPIND1, ENSG00000228262, AC008897.3, ENSG00000226968, C12orf60, AC079313.2, ADAM15, MKS1, RELN, FCMR, LOC101928389, TMEM41A, PRICKLE3,
BATF3, SAMHD1, CCDC121, AC027796.1, MEAF6, RAB13, VEPH1, RASSF1, LINC02658, VN2R10P, INPP5A, WDFY3-AS2, LINC01569, RAB37, TMC2, RPL21P127, LRP11, C6orf132, ENSG00000280453, CTDSP2, NIN, LOC124904542, RHOT1, ENSG00000276057, AC092807.1,
RNA5SP470, MZF1, RASL10A, SH3KBP1, ENKD1, ENGASE, SLC39A7, ITPKB-IT1, AC015908.4, GRIP1, FAM222B, ZBTB41, CDK5, ZSCAN5C, NODAL, AL020997.3, FAM177B, RHOA, ZNF43, THUMPD1, AZIN1, RNA5SP33, NOG, CNPY2, PLEKHA5,
SAMSN1, RPL21P122, SYNJ2-IT1, AC051649.1, BCHE, AL035420.3, ADD3, RALB, ENSG00000244560, PABPC1, CNGA4, ZNF767P, ZNF14, RNF144A, MBLAC1, ENSG00000227934, AP001372.1, CALCRL, ROPN1B, USP10, PRR14L, SKOR1-AS1, ELOA-AS1, ENSG00000232874, PLEKHA6,
PCTP, CRIM1, ADAP2, ZBTB39, MIER1, GPN1, TXK, UPF1, RPS3A, ENSG00000259380, ENSG00000253445, TMEM125, MIR3065, AC104777.2, PDCL3P6, ELOVL4, THRB, ENSG00000260209, POLR2C, ADAP1, FAM3B, LOC100130602, ENSG00000261471, ATOX1, PTPRB,
TP53BP2, TTBK2, OGFOD2, RACK1, ENSG00000267952, AC087588.2, RALGPS1, PDP1, MMEL1, HMGB3, ENSG00000280138, E4F1, LINC01843, AL392172.1, ENSG00000283189, ENSG00000232946, LINC01484, HSD17B14, ENSG00000236172, HLF, ENSG00000228040, CEP95, RTN4R, MPLKIP, ENSG00000218143,
ENSG00000265758, RNU6-1233P, DIRAS2, CDPF1, ENSG00000224566, DAPL1, LTF, C1QTNF9, UBE2S, AC026316.2, PDE3B, PPARGC1A, CCDC177, RNU4-1, MIP, C1R, ZNF629, UQCRB, RFXANK, TMEM161A, LINC01315, NFE2L1, ENSG00000232167, ARHGEF9, PPM1K,
ARID4B, DIP2A-IT1, AC011471.2, LOC102723536, MACROH2A1, C10orf95, ATP6V1G2, ADGRB2, NRM, LINC01968, ENSG00000256566, CCDC42, FANCG, NGDN, FRMD3, SFXN5, CTSH, ENSG00000272911, POLDIP2, GARRE1, GRM2, MROH9, LOC124900202, SLC6A19, AL162274.2,
HECTD3, KLHL3, RN7SKP253, FO680682.1, GAPDH, RNF19B, TRA2A, AC016876.3, STK25, HIGD1AP13, ALCAM, PMPCA, DHRS3, COPG1, ENSG00000232498, LOC101928450, ZNF878, NGLY1, RPE65, NEMP1, GPR18, SLC23A1, RLF, SMPD2, AC005625.1,
NPTX1, ENSG00000258653, AL121672.3, ENSG00000174680, LINC02518, ENSG00000270689, TMEM177, VASH1, AC068418.1, DZANK1, LOC101927164, TUT1, HDDC2, MADD, COG6, HSPA8, AL033379.1, CCDC88C, TTC23, TMED9, ENSG00000280388, PARLP1, OXR1, AC051619.8, ZNF546,
TSACC, SNORD72, ARRB2, SLC36A1, HOXC5, RPRML, FRMD8, FRK, SNHG11, HIPK3, PIGX, NFAT5, ATOH8, NT5C3B, KSR1, PUM1, AC135507.1, PSMC4, NEFL, HEATR5B, FHIP1B, RNA5SP78, FGFR3P4, RBM4B, MIR4674,
STXBP1, ENSG00000280255, TMEM132A, SLC2A11, BLVRBP1, RN7SL846P, CALCP, AC090206.1, PPP1R1B, PROSER1, AL049874.3, ENSG00000186940, FURIN, PLS1, BLTP3A, TIMMDC1, RPH3AL, MLLT11, C1QL1, ZNF561-AS1, ENSG00000229751, AC013480.1, ENSG00000254607, MIR4269, DERA,
RSPO1, RAP1GAP2-AS1, FFAR2, ARHGAP32, LINC02026, TARS1, AC254633.1, NDUFB9, CCDC162P, CYP7A1, ENSG00000279454, AC093857.1, KRT20, LINC01770, PLCB3, ENSG00000234001, TRIQK, SLC2A8, LOC100129554, GDPD3, SLK, AC025822.2, ENSG00000216519, HEY1, RNF222,
ENSG00000230310, ENSG00000278860, TEX53, AC139491.3, LOC646012, SLC44A3-AS1, ENSG00000251171, MARS1, ENSG00000235790, ABCC1, EFS, SNRNP35, PPM1D, AC006146.1, TOPBP1, SKIC3, ARFGAP2, UNC5A, ENSG00000267032, LINC02752, DARS1-AS1, ACYP2, ENSG00000235677, ENSG00000231424, MTA2,
DDX49, BHLHE41, LOC105375851, KCNJ13, LINC02742, CA12, TRIM5, GSTO1, LRP1B, ACAD8, ENSG00000274322, AC027601.3, FCGR2A, RF02164, ARL2-SNX15, TMEM154, CCDC71L, CDC25B, BRCA2, PBRM1, POLR2K, EP400P1, COASY, TMEM120B, FMO6P,
CCR2, SLC41A3, ROBO1, ENSG00000230630, SNHG1, TNFRSF10B-AS1, PICSAR, FBXO2, UBXN10-AS1, RAB11FIP1, PSMC3IP, MTMR14, ENSG00000283411, AC079328.2, ENSG00000255452, ACKR5, INTS11, TMEM198B, DSN1, CDK18, PRXL2C, HIRIP3, NRG4, AC100768.1, XDH,
MIR4637, AC127024.2, EVC, SMPD3, PYGB, SLC18A1, MIR4736, OR11K2P, SLC47A2, PLAT, NCOA5, AC079362.1, TEX10, AC112484.1, ENSG00000185168, TTLL1, ZNF408, MIR3178, TBL3, LDC1P, RNU7-94P, AC012360.2, ENSG00000260443, RNA5SP442, GTF2IRD1,
AL353052.2, CCDC66, ENSG00000264340, ZNF691-DT, ZNF583, DUSP13B, ENSG00000271536, FDPS, ZSWIM8-AS1, PHF20, AHNAK2, POLN, PLA2G4C, KDM6B, KRTAP10-6, PEX5L, REPIN1, ENSG00000259720, RNF126, ENSG00000256594, ENSG00000247317, ENSG00000260537, RPS7P1, ENSG00000256237, PDZD2,
ENSG00000254594, EIF2B4, SHC1, CPNE7, CTTNBP2NL, TLR5, LOC124900192, PGAM1, COL16A1, ALDH1L1, CSTF3, ENSG00000283382, LINC01140, C20orf203, NHEJ1, PHLPP1, RN7SL684P, SLC25A42, MYL12A, LRRC73, RPP30, TIA1, RNU2-17P, AL158817.1, ARTN,
ADPRS, ENPP1, SIPA1L1, PGM1, TGFA, PRND, FERMT3, MIR4300HG, SLC26A5, RN7SKP12, ABCA5, GPC5, CDHR3, RAB11FIP2, DDHD2, LOC107986448, AC137590.2, EPOP, LINC02950, PLCG1, DBIL5P, LINC01960, PMF1, MFN2, CTBP1,
ENSG00000214976, MRPL27, SLC19A1, TSLIG1, POLR2B, PAN2, SH3BGRL2, MAFG, RNA5SP353, AL603756.1, PCIF1, ZNF771, ENSG00000258964, MAP3K1, AC068389.2, SMIM9, CERS4, TNFRSF17, CCDC77, IRAK1, GNA12, OAS3, EEIG2, TLK1, MRPL28,
AC138811.1, NFU1, IGSF8, RNU6-75P, MIR5581, PXYLP1, ZNF529, TAX1BP1, LINC02563, TOGARAM1, RPL21P25, ENSG00000264245, NRSN2, ZSCAN23, RPS6KA4, LCORL, MECR, KRT18P13, PIM1, LINC02068, SLC23A2, AL136298.1, CCDC12, CEP20, VEGFB,
DEFB132, TM7SF2, ENSG00000225728, RAB11FIP4, ENSG00000259700, YJU2, PRSS8, ENSG00000283366, KAT7, AFMID, ENSG00000245526, EIF2D, SLC4A10, AC135048.2, RBPMS, WDR46, CDH7, GNAO1, ENSG00000236527, ANXA6, CATSPER3, RNY4P10, FBXO34, GABARAPL2, EBNA1BP2,
CD70, UBXN6, AP3D1, LOC124900414, DTNA, IPO9, LINC01508, FOCAD, PCLO, SEC24C, ENSG00000233511, ZNF500, URI1, SLFNL1, DIS3L2, ELOVL2, UXT-AS1, MRPS22, ENSG00000250620, NIPAL2, LPIN1, GAS2L3, AL163953.1, ANKRD22, RPL9P15,
PSMC1P11, CHST12, PCMTD2, DCAKD, MREG, AL442067.1, FCRL3-AS1, ENSG00000225978, ENSG00000254131, AC107375.1, GADL1, FZD3, SF3B4, RPL21P96, KLRF2, AC092142.2, LOC122455340, RPA1, ENSG00000268163, ENSG00000237126, SLC51A, KIF25, THOP1, AP002770.1, GPR180,
STX7, EFCAB12, POU2F2, ECI2, EPB41, ABCB8, MIR6077, AC005759.1, MBD2, AC091820.2, AL139807.1, C21orf58, STX6, OTUD4, FRMD3-AS1, CACYBP, LRRC41, RNF224, BBS4, MAMDC4, TMEM52, ENSG00000182621, CABIN1, ULK4, ENSG00000280155,
SLC38A10, SH2B3, PRICKLE1, SLC46A1, RNU6-9, PHYHD1, AGR2, EPB41L1, MS4A15, CCDC137, MT-ND4L, PPP3CC, LINC01337, DNAJB11, LANCL2, ENSG00000277653, LOC441887, ENSG00000280331, ENSG00000281039, SPTBN2, SACK1A, CERCAM, GMEB2, COPB2, NHLH1,
SC5D, LINC01562, WDR77, NECAB2, RPS29P22, ENSG00000249141, AC006449.2, PAFAH1B2P2, CTDP1, RPL35AP18, C19orf25, LINC01370, PRUNE1, KIAA1217, ENSG00000225779, RNU11, PRCP, RNU6-916P, MYOZ3, ENSG00000220378, RRP7BP, PNMA2, TPH2, HIKESHI, NEGR1,
ZNF397, LINC03011, IMPA2, LOC124909383, ENSG00000197670, MBD3, RHOBTB2, IYD, ETNPPL, RNVU1-34, FGL1, NOBOX, ALDH1B1, ENSG00000280265, EHBP1, GDPD5, ENSG00000251161, ENSG00000275386, ENSG00000259244, AC113615.1, SMARCB1, THOC5, LOC105374796, GABRG3, LINC03235,
RAPGEF3, LINC00161, NUDT7, VAMP5, AC008676.1, SLC9A8, TXNDC5, COL9A3, DACT3, SHCBP1, EWSR1, SCGB2A2, ENSG00000151327, ENSG00000227543, LMBR1L, ZNF76, HADH, ATG5, ZFP69B, UBE2R2, ZMYM4, PITRM1, MANEAL, ENSG00000259498, TCP11L2,
ANGPT2, MXI1, HAUS7, GPSM1, BRSK2, AL513314.1, HNRNPLL, AC103769.1, COX10, ENSG00000203761, AC092747.1, PARP3, NET1, ENSG00000213999, TRGV7, C11orf40, ENSG00000244193, PPRC1, MIR3928, CAPSL-DT, CAP1P2, AC005696.1, GGH, SRD5A3, ADAMTS3,
LOC124902076, LINC01592, NUDC, CPSF1, HTR3A, AC022146.2, RNU6-559P, STX1A, PCBP2, MAP3K6, DYNC1LI1, ISLR, DPP6, ARL13B, PON2, PATJ, NEMF, RBM38, ENSG00000224092, HOXC13, LOC124905134, AP005432.2, SLC7A8, ADAR, SHPRH,
SELENBP1, SFI1, AL138895.1, PDE4C, SLC35H1, ZSCAN25, DYRK4, CAPZB, CYLD, PIDD1, CCAR2, AIF1, MAPK6, MIR3137, ODF2, LINC00685, EPRS1, BPIFA4P, FIRRM, DCP2, ENSG00000124593, BDNF, CHD1L, HS1BP3, RSPH14,
MS4A8, ANKRD40, BLTP3B, RFX2-AS1, RNU6-174P, RALGDS, CACNA1H, OAS1, ENSG00000258120, RNU6-438P, MKRN2OS, ENSG00000235386, PGCKA1, SETMAR, B4GALT3, SCAF8, AC034206.1, LINC02643, ARHGAP22, ADAM28, AL023806.2, ENSG00000213148, NAE1, ENSG00000255286, IL20RA,
RNF144B, H1-2, SGCB, AC108482.1, ZNF790, POU2AF3, ZBTB38, LOC124905716, C8orf34-AS1, ECHDC1, RNA5SP89, CCSER2, ENSG00000244480, FAF2, ENSG00000227295, STUM, LYPLAL1, UBE2V1, LDLRAP1, MT-TI, UPF3A, AL592295.4, PPP1R3B, LMO2, C7orf25,
WDR91, INPP5E, ATAD5, AC011897.1, AL445190.1, TSHR, TERF1, SEMA6C, ENSG00000145979, TPM1, TM2D1, SNORA6, SGTA, GPR37, COPRS, LOC100420845, H6PD, ENSG00000270775, GHRHR, FEM1B, DOCK4, RPL7P6, WWOX-AS1, CALCB, AL121578.3,
NR4A1, ATP2B1, ENSG00000235237, ENSG00000248200, ENSG00000259205, OGG1, FKBP9, RGS5-AS1, ASTL, ZNF281, B3GNT5, PEX5, NEB, GLRX2, AC145207.2, RAET1E, MIR4646, CCDST, VMA21, GARIN5A, SSBP3, TRIM68, SLC22A11, USP30, FOXRED2,
COPS7B, OTUD7A, ITGAV, UQCC3, TMC4, AIG1, STRN4, GXYLT1, ATF6B, ZC3H12A, CLCN3, AIP, BRF1, PLPP5, CYP39A1, ENSG00000280149, VGLL4, AZGP1P1, TRPS1, RIN3, HOXC13-AS, LINC02466, GFI1B, SLC61A1, KCNAB1,
DISP1, LINC02997, TLCD5, KDM1B, AP001266.1, OSMR, KRTAP13-5P, CFAP92, MIR6081, AL160408.2, NFIA-AS1, PPA2, ENSG00000238045, PRRG4, POU2F3, ENSG00000277013, CEP83-DT, CEP97, ENSG00000257599, KCTD9, GDAP1, RPL22P2, UTP11, UEVLD, AKT1S1,
ABCD3, PALS2, ABL1, PPT1, ZNF543, Z82244.2, ENSG00000256044, SMIM10L2A, EEF1AKMT3, ENSG00000229593, KLHDC8A, STN1, TTC32, BRINP3-DT, ZNF542P, CASP4, SEC61A1, SLC2A13, AP002433.1, SMAD7, AC106782.5, HNRNPL, TRBV14, SCNN1G, AC096540.1,
TRMT44, BMPR1AP1, SERINC4, BCL6B, LINC01134, SLCO1B3, NT5C2, MRPL55, ITSN1, CTXN1, GPRC5A, ARRDC1, HNRNPUL1, TANC2, CCL8, EIF6, ENSG00000115239, SIGMAR1, AP000842.1, NDUFAF4, SNHG12, ENSG00000276302, BCS1L, DEFB134, ABCF3,
LSP1, SLC35E1, MIR3678, ENSG00000237861, AMOTL1, AC005920.1, RNU6-881P, SYT4, ZNF318, THAP10, SGPP2, KRT36, CREB3L4, UNKL-AS1, PLK1, UBE2N, RNU6-1309P, ENSG00000221042, ENSG00000180385, GPNMB, LINC01243, THAP4, LOC93463, NCKAP5L, ENSG00000270980,
GPR171, RNF43, ZBTB3, MLEC, DACT3-AS1, FAM111A-DT, MBD3L1, RNU6-1270P, CCN5, TGFBI, STAU2, AC010327.5, POM121L2, HIP1R, AC092941.1, MAGED1, PLA2G2A, STAG3L5P, AC026124.2, CLCN5, FTH1P25, SDS, PDGFRL, PAWRP1, CYP1A1,
MED6, ENSG00000279264, ACP3, WNT3, RETREG1, DCUN1D4, CCDC93, HPF1, PBX1-AS1, AL161640.1, ENSG00000228624, AC019209.3, SUSD1, BIRC5, CTXN3, PANK4, SLC22A5, TRRAP, AC108488.1, APOL3, RNF111, CNTN2, FLAD1, LAMTOR1, VEZF1,
FAM111A, IGLV3-21, DYRK2, RRAS2, RGS12, SOX13, ZFYVE1, AMZ2, PIK3AP1, AGR3, LOC124900562, HSPB2, TRIML2, DONSON, COX7CP3, SPCS1, GNG3, DNAAF5, PPP1R15B, THNSL2, ENSG00000165121, LIFR-AS1, ZNRF2, UGT2B10, SNRPF,
STX3, ENSG00000248444, TMPRSS11E, MIGA2, ENSG00000267594, TANC1, MT-ND3, DSTYK, TES, KLK15, PSD4, SNORD33, RNU5F-1, CNOT12, ENSG00000228917, LRRC27, WNT4, FUBP3, DUSP6, RASSF7, AL391834.1, LINC02624, ENSG00000224407, ZSCAN20, RNU6-653P,
EYA1, RNU6-547P, AC092431.1, FIGNL1, REXO1, AD000671.3, ZNF354A, ENSG00000248517, DLG1, CA9, CBX8, AL583839.1, DRC12, IGLV1-47, ENSG00000259441, RAB3C, ENSG00000258373, LTO1, AL133467.2, TRABD, RDM1P5, ENSG00000237990, RNU6-178P, CCDC167, MIR3155A,
RNU6-1277P, SCARF1, RNU6-697P, RPGR, ENSG00000257622, NAPRT, MAEA, HDAC2, MAN2A1, SYNE3-AS1, AC243773.1, DNAJA1, DCN, CHD6, ENSG00000235494, FAM133GP, TNRC6A, UBE2B, FAM180A, SGF29, ENSG00000230593, SLC35D4, EEA1, FBXL20, KDM4B,
RNU6-360P, GLYR1, OVGP1, CYB5R1, ITK, ERP27, ENSG00000258529, N4BP2L2, LINC01252, PTAR1, TRGJP, LINC02984, ENSG00000238108, DCLK3, STARD9, TMEM8B, ALDH9A1, HOXA9, THG1L, KREMEN1, ZNF749, G2E3-AS1, QTMAN, XYLT2, PPP2R3B,
HDIP1, SPTSSA, TTC19, ENSG00000259784, SNX30, PRSS3, MYO10, SEL1L3, IMP4, LOC124904039, NUP133, NXN, RP1, INHBA, ENSG00000239552, RPLP0P7, KLHDC4, RPS5P5, MED16, EDRF1-AS1, TMEM35B, MEF2C, ENSG00000230309, GTF3A, BTC,
TMEM248, AL662844.3, USP44, KRAS, CDC42BPG, LYRM7, FAH, GHR, MTRR, LINC01018, ZWINT, HDAC4, ACTG1, ENSG00000266929, AC013724.1, AC100791.2, TCAP, AL160286.3, SRI, ENSG00000262097, RUBCN, RPS4XP16, CPLX2, SBF2-AS1, USP45,
REEP4, ENSG00000251003, NQO1, MIR3973, MAST1, PBDC1, ENSG00000260782, SLC12A6, MED17, MIR8087, CALML4, AC127496.3, TREM1, TUBB3, TRIP4, ECH1, MPP7, LINC00937, ATP5F1A, HNRNPCP7, CABLES2, VPS29, F12, SH2D3C, NUP210P1,
RPL32, PRRC2B, SFRP4, IBA57-DT, ENSG00000235021, MIR8080, ENSG00000280193, AC010504.1, CHAF1A, RFC5, NOL8, GALT, SMARCE1, DAPK3, NPHS1, TMPRSS11F, STAG3, CBX4, AC018511.1, EFCAB11, MIR4455, TMEM87B, TUBAP11, DPP7, GCFC2,
LINC02532, KLF2-DT, KIF21B, GTPBP1, SREBF2, NEUROD4, MB, MRPL24, PPP6R1, ENSG00000236012, IRAG2, MIR6833, ENSG00000240216, ENSG00000265402, ENSG00000228700, UQCC5, BBS9, ENSG00000283138, CD8A, ADARB1, TTC6, STXBP2, B4GALT7, RIPOR1, LHFPL5,
METRNL, ENSG00000224222, TCAF1, DHX36, ENSG00000280890, ZNF667, GABRP, RAB21, ZDHHC9, LOC100420531, ZNF48, TAMM41, LEPROTL1, EMP2, AC064807.3, LINC03013, DYNLL2, OR2A5, SORBS1, KATNBL1, ENSG00000255358, ENSG00000280211, ARID3C, CTDSP1, FBXL2,
RMND1, UPF2, ENSG00000274121, AP003119.1, S100A13, SAT2, NAMPT, THSD4, RBIS, CIC, RNU2-2, AVIL, AC080013.3, KC877392.1, HOXA-AS3, RNF10, ENSG00000279537, ZNF385A, ARL6, LOC105375483, BBC3, ABCB9, ZC3H4, LINC00240, AC026471.1,
TPT1, MDH2, MAPK10, AL360268.2, AL138767.2, CDKN1A, MAP10, PREX1, SGO2, MYLIP, SPIRE2, PC, ANO8, NECTIN2, AC006581.2, SH3TC1, SLAMF8, RELA, AL359880.1, TRMO, PYM1, MED15P6, TRAJ59, MIDEAS-AS1, DCAF8-DT,
ENSG00000272921, CCDC30, SRD5A3-AS1, ENSG00000228437, RNU6-1167P, SLC16A13, CXADR, ENSG00000270378, AQP5, ENSG00000231310, CCDC107, F11R, FOSL1, RMI2, FOXP2, SLC30A9, LMNTD1, STRN3, FAM24B, AL162591.2, CACNG4, ENSG00000230515, TPP1, ENSG00000258829, MATN2,
RUSC2, AC022201.2, CLUH, ENSG00000269811, ENSG00000258445, VPS26BP1, CISD3, FASLG, PRR14, EPHX1, PEBP1, ENSG00000254582, PIAS2, ENSG00000276637, USP36, ENSG00000196295, ENSG00000267174, RNF19A, MTUS2, NBPF17P, OPLAH, AL592071.1, ENSG00000116652, YPEL3-DT, AL356489.1,
CHKB-CPT1B, INTS15, NTPCR, TIAL1, PDK4, L3MBTL1, CTSD, IL16, KLRG1, ENSG00000242444, ENSG00000228242, ENSG00000267166, APPL1, ZNF496, RNU4-60P, ENSG00000248766, RANBP1, ZNF649, ENSG00000250398, PITPNA, ZNF44, SUMO2P16, ENSG00000258691, NABP2, TRAPPC3,
TEAD2, LINC00668, RPL27P3, ZNF778, PRR15L, CARM1, ADNP, ABHD14A-ACY1, SPTBN4, MRPL46, ZNF517, CPOX, CARMIL1, ENSG00000255595, TMED1, AKR1B15, POLG2, SPECC1L, BLVRA, TM4SF18-AS1, ENSG00000217495, VAMP3, CLCN1, CDK17, CDKL5,
NR2F6, ACOT8, NTAN1, AC027682.6, GABBR1, CASP7, TNFSF10, INCA1, BICD1, SH3BP1, TSTD3, HMGN1, ENSG00000253771, RPS3AP28, GCKR, BCL2L2, GJC1, LINC02608, TCEANC, PTPN23-DT, SENP2, GRAMD2B, DTNB, FSD1L, RPL8,
FAM47E-STBD1, LINC02002, TMEM97P1, MYOM3, ZC3HAV1, MATCAP2, PRDX6, LMAN2, MARCHF11, ENSG00000231170, SLC20A2, PPP1CB, ENSG00000259288, C8orf76, LINC01849, ENSG00000156273, PSAP, NDUFA9, TNFSF15, OTUD3, RTKN2, ENSG00000255159, SLC35A3, FRAT1, ENSG00000225078,
DEPDC1, LOC105371062, AC007996.1, ZBTB37, PMS2P3, ENSG00000213228, CIRBP, ASPH, LOC124900372, AC021242.3, ENSG00000277447, AL157392.3, TADA2A, WDR90, ZNF682, RNA5SP324, MIR4288, MRGPRX13P, RIOX2, PHB1, ZFPM2, MAGI1, CAPS, VASH2, SLC4A7,
ARIH2, METTL21A, FRS2, GJC3, MANBA, ENSG00000254010, AL157392.5, CRIP2, FBF1, ENSG00000258711, ENSG00000126861, ENSG00000267591, CDC20, GJB3, ITPRID2, UNKL, ENSG00000266179, TACR2, PCK2, ENSG00000274732, LOC102723305, SLC7A13, ENSG00000258104, KLHL4, STAU1,
ENSG00000255050, RTN4, ANKRD34A, RGS14, DNAJC9, MOB3C, MS4A18, SERBP1, ENSG00000225046, PSMC2P1, OSTC, MT-ND6, AL354984.2, MAN2B2, ZFAND6, G3BP2, ATXN3, ENSG00000260430, SYT2, ABRAXAS1, ENSG00000238287, AAK1, ZNF415, STMND1, PRRC1,
NUDT17, ARPP21, NWD1, UBR3, AURKB, SSPOP, NAP1L1, SLC38A7, P3H3, NGEF, HTT, PRPF39, DCBLD2, ENSG00000230287, YARS1, ENSG00000257433, SYCE3, SCNN1A, RNF215, GH1, SALL3, FAM204A, MYG1, ELK4, LRP5L,
IFT57, RPL17P6, SLC9A9, VWA5A, TIMP2, FBXW9, BAK1, ASTN2, PRPSAP2, SACM1L, ENSG00000267733, ITCH, LINC02028, MRO, DEGS2, ITGAE, CLGN, SATB1, AMBRA1, COL9A2, NBEAL1, PAXIP1, ERC1, FAHD2A, SOX6,
DAZAP2, CAPN13, ALK, ZNF83, RPSAP57, LINC02733, PPAN-P2RY11, ENSG00000137843, ADAMTS9, ENSG00000271576, SENP7, BICD1-AS1, ENSG00000216378, PFDN4, ENSG00000255007, MIR7111, AC008268.1, PURA, RIMS3, ENSG00000231881, UST, NIPAL1, PPARG, SPOCK1, ENSG00000258650,
DPH6, ACSM3, CAPZA2, OR51H1, HECA, TMEM222, SORBS3, RN7SL736P, ATP6AP2, EBF4, ASCC1, LOC105371757, BATF, MXRA8, FAM114A1, TMEM82, TMEM127, ENSG00000248015, ENSG00000256948, LOC124904778, LOC124902324, RNU4-39P, ENSG00000243243, AC093627.7, AC097641.2,
LAMTOR4, HSPA12A, SCGB2B2, GRB7, HIVEP1, ENSG00000259167, RAC1, CEP290, PSMD6, APOBEC3B, TTLL3, ENSG00000198277, AC008415.1, PTPN23, DCK, AP1G1, AL672277.1, ZNF687, GSTO2, LOC103344931, UBR4, FOXJ1, WDR33, SSNA1, ENSG00000256557,
TSEN2, TBC1D20, ZDHHC4, CD9, ENSG00000250357, HNF4G, AC011773.1, JUP, SLC39A11, P3H2, HPD, ENO2, ENSG00000272195, NUBP1, RNU1-108P, GFOD3P, RHOB, USP8, RPL6P25, TDP1, NKAPD1, RN7SL535P, CDK10, SNX10, TMEM268,
ENSG00000224066, PRR5, ZNF833P, PSKH1, ENSG00000186448, PYCR1, GPD1L, E2F5, ZNF384, DENND5A, LINC00856, ST7L, ENSG00000279340, C12orf76, EFNB1, CATSPERQ, SLFN12, SUCLG2, MUC15, PPP1R37, MANSC1, SLC48A1, ST3GAL1, RNF20, ENSG00000250129,
GZF1, ENSG00000259630, SNORD19B, LIMK2, AC090587.2, TBL1XR1, BSG, RBPJ, YWHAB, ZFPM1, SPMIP10, PNLIPRP3, PLCD1, MIR4729, PARP6, PARVB, AC010325.2, TBL1X, GINS4, EXOSC3, MIR6841, AC107884.2, AC007249.1, DDX52, MAP7,
SLCO2A1, ERRFI1, SLC25A37, ENSG00000259699, AC007496.1, ZBTB44, ZNF606-AS1, AP005131.2, MIR193BHG, MIR5689HG, Metazoa_SRP, LIFR, CACNB4, OCIAD2, ENSG00000224505, ENSG00000176700, DDX47, TEX36, ENSG00000251583, SYT7, AC018926.2, GLOD4, SDK2, VSIG10, LRWD1,
ENSG00000276100, MED13L, ARG1, SGSH, HOXB5, ETV5, ENSG00000237139, TBC1D23, GPX8, TRGV5P, TNS2-AS1, LOC102546299, SPATA13, PCED1A, FANCI, USP4, RPL21, BDKRB2, MB21D2, PARS2, CCDC122, RPL5P22, IGIP, CDC6, AC135178.6,
ENSG00000237947, SRSF11, CARHSP1, ENSG00000237936, ENSG00000250522, DDX50, ADSS2, ENSG00000255109, SLC3A2, AC005972.1, SUV39H1, MIR4797, FHL1, MIR4513, CIMIP5, VDAC2, ENSG00000259287, AC019183.1, ANKH, DYNC1I2, ENSG00000267471, TNRC6C, MRPL9, ENSG00000231468, LOC101928894,
FBXL16, PRDM4, RFC3, MTMR1, ENSG00000268061, LINC03143, ENSG00000251682, ENSG00000279845, LOC107986178, AC239868.3, HS3ST1, TMEM273, AL592146.1, CD27-AS1, EP300, BRD7, BRPF3, S100A11, AC103987.2, PRDX2, PCDH15, HLA-C, ACBD5, LOC124901505, SNX31,
QRSL1, AC104083.1, MIR633, EZR, CCNB1, AC034102.7, TIPE1, MMAB, PPP2R3A, PCAT19, DDB1, SLC35F1, ECM2, MMS22L, LINC02579, RN7SL815P, NDUFA7, SGPL1, HEXIM2-AS2, LSMEM1, MIR125B2, GPC5-AS1, C1orf198, EPHB4, ENSG00000283263,
ENSG00000274949, MAGOH, ENSG00000273025, COX6B2, SLC25A44, LINC03021, PCDH18, ENSG00000264057, ENSG00000229814, ENSG00000223562, AC005828.4, AL356364.1, LRCH3, RBM19, CTSS, MIR3120, GALK2, TMEM123, LPGAT1, ENSG00000257497, ARID4A, SYCE2, ENSG00000254892, GPR37L1, MIR1224,
COIL, DIMT1, HLA-DRB6, ENSG00000237945, VAT1, ZC3H14, HCFC2, KLC1, AC012291.2, CAPSL, CMC1, ENSG00000237557, TEAD1, MIR1322, METTL22, ENSG00000279909, TUBG1P, PAX9, WFS1, COPS3P1, TMOD4, SCAMP3, AGBL3, TNRC6B, CCDC78,
ELFN2, AHCTF1, MORN5, ENSG00000230201, NMT1, SCRN2, ABCC8, ANKRD52, RDH5, ENSG00000278893, CRACD, LOC105379342, ENSG00000225511, AC073321.1, LCLAT1, CCDC106, ATF7, MIR6070, SLC4A1AP, SYT17, KIZ, SON, NADK, WDR31, PDYN,
MFN1, MON1A, SRP14P4, SEMA3F, MAP3K12, MT-TL2, C18orf32, ENHO, PHF20L1, LINC00845, ZFTRAF1, RAF1, MT2A, STAT1, FBXL12, DNPEP, GNPDA2, HDHD2, ELMOD3, GOLT1A, MSI2-AS1, FAM221B, KCTD13, AC092944.1, RPL7AP47,
RNU6-73P, RNU7-57P, ENSG00000253549, NDEL1, CFDP1, SMAD4, TGM1, CBFA2T3, PKP4, CAMSAP1, ENSG00000279183, UBE2C, MAX-AS1, MKNK1, THRAP3, NDFIP2, ENSG00000248778, DOCK7, SYNPO2L-AS1, ENSG00000234204, AC092468.1, RPS14P10, DAP-DT, ENSG00000278592, COG7,
ENSG00000251038, IGF2BP3, ITGA10, NAV2-AS3, RNU6-1276P, SCAP, TMEM161B, MIR3617, AC009365.4, SLC6A6, ENSG00000223679, GPR155, AL365203.2, PIGO-AS1, GPD1, RNA5SP179, SMPDL3A, LINC01739, TBC1D24, TMEM106A, RNA5SP474, PLA2G15, PHAF1, PPP2R1B, RPUSD3
